Organism: Gallus gallus
Source: Gene Ontology annotations
Aspect: biological process
Evidence codes: IBA biological aspect of ancestor; IEA electronic annotation

Genes annotated directly (3):
- A0A8V0Z7X1: involved in, IBA
- BIN1 (bridging integrator 1): involved in, IEA
- DYSF (dysferlin): involved in, IBA

GO term: T-tubule organization
A process that is carried out at the cellular level that results in the assembly, arrangement of constituent parts, or disassembly of the T-tubule. A T-tubule is an invagination of the plasma membrane of a muscle cell that extends inward from the cell surface around each myofibril.
Identifier: GO:0033292
Synonyms: T-tubule organisation; transverse tubule organization
Parent terms: is a membrane organization; part of plasma membrane organization; part of muscle cell development
